Transcription factor: CGGBP1 (CGG triplet repeat binding protein 1)
Species: Homo sapiens
Database: ChEA3 tissue library, upper GI
Content: genes co-expressed with the factor in samples of this tissue

Co-expressed genes (300):
ADGRL1, SLC25A46, ARPP19, FAT4, NID1, EEF1G, BLOC1S5-TXNDC5, TOPBP1, USP1, STT3B, CTD-2287O16.1, ZC3H11A, RBM27, PREB, EEF1A1P30, COL5A2, EEF1A1P4, RPL5P11, UBE2J1, DHX9, EMILIN1, SF3B1, NUP85, NUDT21, CBX2,
WDR41, CDKN3, UBP1, GOT1, ZSCAN32, DMBX1, FAT1, CNOT8, CDC7, HNRNPUL1, LANCL2, CTNNB1, MCTS2, KIF11, SPRY4, SNCG, BRMS1L, PTCH2, RP11-57G10.1, PPP6C, PIP4K2B, ZNF439, NT5C3A, JSRP1, RPSAP47,
CTD-2651B20.2, HMG20B, NUFIP2, UHMK1, MARCHF7, FAM199X, VPS4A, ZNF962P, ADGRL3, HNRNPH1, NPTXR, COL4A1, CBFB, SLC7A6, SPACA7, RP4-581O6.1, LITAF, AP000350.10, RP11-511H9.3, SLC2A3P4, TMEM150C, RP1-27O5.3, RP1-273G13.1, ZNF384, ZKSCAN8,
POLR2M, SNURF, TMSB10P2, NDUFV1, MTND2P8, SP3, RAD21, C1QTNF5, UBE2J2, PTK7, HSPA12A, TWSG1, STK36, WDCP, CDH11, RPL4P6, U40455.1, WDR6, RAB38, FMO4, AC005189.6, ASPM, HNRNPK, NT5DC2, TSPAN12,
RP5-890O15.3, CDK17, RPL21P3, ADGRL4, ZEB2, WDR82, SERBP1P6, RP1-199J3.5, FBXL7, ZMYM4, SUPT16H, CUL4B, RPS4XP4, DCPS, HACD1, RP11-385J1.3, IARS2, NINL, EEF1GP8, ADAM23, H1-0, RPL7AP34, KEL, ANKRD50, SOX12,
DAZAP2, OGT, SEPTIN10, DDHD2, RPL12P10, NPM1, LBR, HDLBP, ROBO1, CCT4, LIG4, SYPL1, RP11-270C12.3, GTF2IP4, CHD6, RLIM, EBF4, RHOBTB1, RPL17P41, TOP2B, TMPO, GDI2, EEF1A1P7, AC009362.2, TUBB,
RP11-274E7.2, RP11-106J23.1, CDKN1B, GBF1, RETREG3, AC093106.4, SBK3, NEIL3, CAPRIN1, ZFP91, SLC10A7, AIPL1, PBK, NAA30, STT3A, MATR3, RASA2, NR2F1, TGIF2, PMF1-BGLAP, EFS, ADAR, RP11-341D18.6, SMARCAD1, TCF3,
CAND1, DDR1, ARFIP1, FKBP10, SUCLG1, LAMB1, COL14A1, STMN3, GNB2, PPP2R5D, UBALD1, RP11-575G13.2, U2SURP, FREM2, EIF4EBP1, KIRREL1, UQCRC2, RIMBP3C, TP53BP1, PCDH18, UNK, TMEM123, ADGRA2, SEL1L, HNRNPA2B1,
EIF4B, RP11-697E2.9, NFYA, SMIM3, COPA, BMPR2, FABP5P2, RPL7AP8, RPLP0, APP, MCM5, AC010646.3, STK38L, PELI2, TTLL4, SUZ12, RP11-2H8.4, WDFY1, SND1, ZNF142, ZNF664, FUBP3, PROM1, IPO5, MLNR,
HMMR, SNAI2, MKI67, AC005154.8, BX842568.2, EEF1GP5, GSTT2, FGFR4, PCDH7, FST, RPS11P1, EEF1A1P29, NUCKS1, STK26, BACH1, RAG1, PRRC2B, AC093698.1, BGLAP, RP11-708L7.9, NDST4, CPSF6, MMP16, CSTF2T, ZW10,
LDLRAD4, PPP2R5A, EEF1A1P13, EFTUD2, RP11-640N20.6, RNF38, HTR1B, SLC67A1-AS, GMPS, CHD8, HNRNPA1P16, RAB5B, POLR3D, ILF3, EEF1A1, GANAB, SLC9A8, RPL13AP23, DDX17, WEE1, TAS2R20, ACSL3, ZFYVE19, AP000361.2, RPL34P31,
CANX, ZNF281, SNX6, RUSF1, LDHAP4, RP11-501C14.7, CTC-454I21.3, NMT2, SRSF1, LRRC8D, RPS2P5, ETNK1, SPECC1L, FTH1P15, ADAMTS12, CCAR2, MXI1, RBL2, SESN3, ADAM10, RP5-1028K7.3, RPRD1B, ZNF623, POM121, ERAL1
